Disease: Dystonia, Diurnal
Species: Homo sapiens
Database: DisGeNET, all sources
UMLS: C0393610
Class: Sign or Symptom

Score 0.3 or more (17):
GCH1, TH, ACTB, ATP1A3, CHRNA4, COL6A3, CYP2D6, TOR1A, GNAL, SCP2, PRKRA, KMT2B, CIZ1, THAP1, SLC30A10, ANO3, SERAC1

Score below 0.1, mostly text-mined (1):
- ATXN3 (ataxin 3)
